Organism: Homo sapiens
Source: Harmonizome dataset DisGeNET Gene-Disease Associations
Set type: disease
Association: gene-disease associations curated from genetic association studies
Measurement: genetic association by data aggregation from genome-wide association and other genetic association studies

Genes (7):
- SOX2 (SRY-box transcription factor 2)
- MCM2 (minichromosome maintenance complex component 2)
- TP53 (tumor protein p53)
- DSG3 (desmoglein 3)
- EGFR (epidermal growth factor receptor)
- RARB (retinoic acid receptor beta)
- ERBB2 (erb-b2 receptor tyrosine kinase 2)

Set: Squamous Lung Dysplasia
Link: https://www.disgenet.org/browser/0/1/0/C1336084
